Organism: Canis lupus familiaris
Source: Gene Ontology annotations
Aspect: biological process
Evidence codes: IBA biological aspect of ancestor; IEA electronic annotation

Genes annotated directly (1):
- DBX1 (developing brain homeobox 1): involved in, IBA; IEA

Further genes annotated to more specific terms (7):
- ASCL1 (achaete-scute family bHLH transcription factor 1)
- DLL4 (delta like canonical Notch ligand 4)
- DRAXIN (dorsal inhibitory axon guidance protein)
- LHX1 (LIM homeobox 1)
- LHX5 (LIM homeobox 5)
- MNX1 (motor neuron and pancreas homeobox 1)
- TBX20 (T-box transcription factor 20)

GO term: cell differentiation in spinal cord
The process in which relatively unspecialized cells acquire specialized structural and/or functional features that characterize the cells of the spinal cord. Differentiation includes the processes involved in commitment of a cell to a specific fate.
Identifier: GO:0021515
Parent terms: is a cell differentiation; part of spinal cord development
Child terms with annotated genes: ventral spinal cord interneuron differentiation (2); spinal cord motor neuron differentiation (2); spinal cord association neuron differentiation (2); commissural neuron differentiation in spinal cord (1)
